Glutathione metabolism
Homo sapiens, miEAA, KEGG mature

microRNAs (587):
hsa-miR-329-5p, hsa-miR-5692b, hsa-miR-1297, hsa-miR-7162-5p, hsa-miR-5700, hsa-miR-490-3p, hsa-miR-5692c, hsa-miR-4433a-3p, hsa-miR-138-1-3p, hsa-miR-1205, hsa-miR-328-5p, hsa-miR-654-5p, hsa-miR-16-5p, hsa-miR-4650-5p, hsa-miR-4638-5p, hsa-miR-6887-5p, hsa-miR-4670-3p, hsa-miR-3135a, hsa-miR-320a-3p, hsa-miR-504-3p, hsa-miR-1343-3p, hsa-miR-1245a, hsa-miR-7847-3p, hsa-miR-371a-3p, hsa-miR-1294,
hsa-miR-6742-3p, hsa-miR-4298, hsa-miR-193b-5p, hsa-miR-6848-3p, hsa-miR-4726-3p, hsa-miR-340-5p, hsa-miR-4695-3p, hsa-miR-4724-5p, hsa-miR-6807-5p, hsa-miR-4446-3p, hsa-miR-504-5p, hsa-miR-561-3p, hsa-miR-4328, hsa-miR-5587-5p, hsa-miR-6836-3p, hsa-miR-372-5p, hsa-miR-7848-3p, hsa-miR-331-3p, hsa-miR-93-5p, hsa-miR-224-5p, hsa-miR-578, hsa-miR-3150b-3p, hsa-miR-6791-3p, hsa-miR-30b-5p, hsa-miR-1321,
hsa-miR-4524b-5p, hsa-miR-2355-5p, hsa-miR-5088-3p, hsa-miR-6499-3p, hsa-miR-190a-3p, hsa-miR-3170, hsa-miR-626, hsa-miR-324-3p, hsa-miR-200c-3p, hsa-miR-206, hsa-miR-4447, hsa-miR-6868-5p, hsa-miR-183-5p, hsa-miR-939-3p, hsa-miR-4516, hsa-miR-532-3p, hsa-miR-1304-3p, hsa-miR-4494, hsa-miR-7-1-3p, hsa-miR-4485-5p, hsa-miR-26a-5p, hsa-miR-3154, hsa-miR-4251, hsa-miR-3169, hsa-miR-513a-3p,
hsa-miR-6872-3p, hsa-miR-6803-5p, hsa-miR-744-3p, hsa-miR-3664-3p, hsa-miR-637, hsa-miR-544a, hsa-miR-4710, hsa-miR-3151-5p, hsa-miR-6817-3p, hsa-miR-3165, hsa-miR-4722-5p, hsa-miR-4672, hsa-miR-646, hsa-miR-548aq-3p, hsa-miR-4260, hsa-miR-5196-5p, hsa-miR-616-5p, hsa-miR-30e-5p, hsa-miR-186-5p, hsa-miR-335-5p, hsa-miR-6842-5p, hsa-miR-501-5p, hsa-let-7a-5p, hsa-miR-548x-3p, hsa-miR-6835-5p,
hsa-miR-4756-3p, hsa-miR-513c-5p, hsa-miR-4674, hsa-miR-4468, hsa-miR-548s, hsa-miR-548j-3p, hsa-miR-1587, hsa-miR-516b-3p, hsa-miR-4252, hsa-miR-17-5p, hsa-miR-362-3p, hsa-miR-652-3p, hsa-let-7g-5p, hsa-miR-6516-5p, hsa-miR-7110-3p, hsa-miR-603, hsa-miR-4438, hsa-miR-5001-3p, hsa-miR-625-5p, hsa-miR-30d-3p, hsa-let-7c-5p, hsa-miR-3142, hsa-miR-4483, hsa-miR-4458, hsa-miR-132-3p,
hsa-miR-6769b-5p, hsa-miR-203a-3p, hsa-miR-6795-5p, hsa-miR-339-5p, hsa-miR-33a-3p, hsa-miR-4665-5p, hsa-miR-548ah-3p, hsa-miR-514b-5p, hsa-miR-6890-5p, hsa-miR-4639-5p, hsa-miR-34a-5p, hsa-miR-6504-5p, hsa-miR-6795-3p, hsa-miR-6826-3p, hsa-miR-133b, hsa-miR-4537, hsa-miR-1236-5p, hsa-miR-1255b-5p, hsa-miR-140-3p, hsa-miR-3615, hsa-miR-665, hsa-miR-7151-3p, hsa-miR-15b-5p, hsa-miR-1-3p, hsa-miR-4747-5p,
hsa-miR-6799-5p, hsa-miR-424-5p, hsa-miR-6831-5p, hsa-miR-196a-3p, hsa-miR-4711-3p, hsa-miR-6796-5p, hsa-miR-6884-5p, hsa-miR-3620-3p, hsa-miR-3926, hsa-miR-6885-5p, hsa-miR-4646-5p, hsa-miR-6749-3p, hsa-miR-6131, hsa-miR-3941, hsa-miR-4697-3p, hsa-miR-3689d, hsa-miR-3927-3p, hsa-miR-4796-3p, hsa-miR-340-3p, hsa-miR-518f-3p, hsa-miR-4464, hsa-miR-1827, hsa-miR-5186, hsa-miR-5011-5p, hsa-miR-4515,
hsa-miR-3925-3p, hsa-miR-431-5p, hsa-miR-5187-5p, hsa-miR-6821-3p, hsa-miR-5001-5p, hsa-miR-3155b, hsa-miR-211-3p, hsa-miR-7109-3p, hsa-miR-3161, hsa-miR-4695-5p, hsa-miR-196a-5p, hsa-miR-92a-3p, hsa-miR-197-3p, hsa-miR-8071, hsa-miR-4463, hsa-miR-24-3p, hsa-miR-4772-3p, hsa-miR-590-3p, hsa-miR-1272, hsa-miR-1224-3p, hsa-miR-6769a-5p, hsa-miR-6501-5p, hsa-miR-4446-5p, hsa-miR-4748, hsa-miR-1307-3p,
hsa-miR-8060, hsa-miR-6865-3p, hsa-miR-96-5p, hsa-miR-6873-5p, hsa-miR-6808-5p, hsa-miR-10b-5p, hsa-miR-4492, hsa-miR-6751-5p, hsa-miR-1207-5p, hsa-miR-8064, hsa-miR-6894-5p, hsa-miR-494-5p, hsa-miR-3155a, hsa-miR-6871-5p, hsa-miR-3682-5p, hsa-miR-4755-3p, hsa-miR-942-5p, hsa-miR-6728-3p, hsa-miR-3613-3p, hsa-miR-6734-3p, hsa-miR-6129, hsa-miR-1255a, hsa-miR-6838-5p, hsa-miR-526b-3p, hsa-miR-4284,
hsa-miR-1293, hsa-miR-6738-5p, hsa-miR-194-5p, hsa-miR-6127, hsa-miR-3140-3p, hsa-miR-4740-5p, hsa-miR-597-3p, hsa-miR-6511b-3p, hsa-miR-423-5p, hsa-miR-329-3p, hsa-miR-30c-5p, hsa-miR-6819-3p, hsa-miR-660-3p, hsa-miR-4777-3p, hsa-miR-4768-3p, hsa-miR-4688, hsa-miR-4668-3p, hsa-miR-6133, hsa-miR-558, hsa-miR-6778-3p, hsa-miR-3064-5p, hsa-miR-155-5p, hsa-miR-3663-5p, hsa-miR-4282, hsa-miR-4259,
hsa-miR-4774-3p, hsa-miR-17-3p, hsa-miR-4423-5p, hsa-miR-656-5p, hsa-miR-5692a, hsa-miR-4648, hsa-miR-4743-5p, hsa-miR-6513-3p, hsa-miR-7-5p, hsa-miR-6851-5p, hsa-miR-1250-3p, hsa-miR-5698, hsa-miR-3168, hsa-miR-450a-2-3p, hsa-miR-6503-3p, hsa-miR-106a-5p, hsa-miR-30a-3p, hsa-miR-6843-3p, hsa-miR-5693, hsa-miR-323b-5p, hsa-miR-23b-5p, hsa-miR-185-5p, hsa-miR-4756-5p, hsa-miR-4643, hsa-miR-640,
hsa-miR-6883-5p, hsa-miR-7110-5p, hsa-miR-4666a-5p, hsa-miR-4302, hsa-miR-122-5p, hsa-miR-6888-5p, hsa-miR-7152-5p, hsa-miR-3667-3p, hsa-miR-1910-3p, hsa-miR-6876-3p, hsa-miR-5590-3p, hsa-miR-6764-5p, hsa-miR-605-5p, hsa-miR-4775, hsa-miR-541-3p, hsa-miR-569, hsa-miR-3158-5p, hsa-miR-500a-5p, hsa-miR-6811-5p, hsa-miR-610, hsa-miR-3650, hsa-miR-661, hsa-miR-379-5p, hsa-miR-4763-3p, hsa-miR-634,
hsa-miR-1260a, hsa-miR-8052, hsa-miR-1227-3p, hsa-miR-1184, hsa-miR-4739, hsa-miR-1277-5p, hsa-miR-6743-5p, hsa-miR-4487, hsa-miR-664a-5p, hsa-miR-378g, hsa-miR-192-5p, hsa-miR-877-3p, hsa-miR-5697, hsa-miR-3199, hsa-miR-181a-5p, hsa-miR-4784, hsa-miR-548ah-5p, hsa-miR-3166, hsa-miR-6134, hsa-miR-4802-5p, hsa-miR-3679-3p, hsa-miR-4311, hsa-miR-6893-5p, hsa-miR-6747-3p, hsa-miR-6802-3p,
hsa-miR-4717-5p, hsa-miR-3190-5p, hsa-miR-4510, hsa-miR-218-2-3p, hsa-miR-1260b, hsa-miR-3612, hsa-miR-1324, hsa-miR-8087, hsa-miR-6740-5p, hsa-miR-4437, hsa-miR-6846-5p, hsa-miR-218-5p, hsa-miR-4498, hsa-miR-6779-5p, hsa-miR-3149, hsa-miR-6801-5p, hsa-miR-7843-3p, hsa-miR-6837-5p, hsa-miR-98-5p, hsa-miR-106b-5p, hsa-miR-383-3p, hsa-miR-6793-3p, hsa-miR-4291, hsa-miR-7152-3p, hsa-miR-4733-3p,
hsa-miR-4722-3p, hsa-miR-142-5p, hsa-miR-6783-3p, hsa-miR-142-3p, hsa-miR-4257, hsa-miR-4465, hsa-miR-371a-5p, hsa-miR-193b-3p, hsa-miR-3160-3p, hsa-miR-8089, hsa-miR-580-5p, hsa-miR-373-5p, hsa-miR-6741-3p, hsa-miR-135a-5p, hsa-miR-7106-5p, hsa-miR-8057, hsa-miR-30e-3p, hsa-miR-4999-5p, hsa-miR-6734-5p, hsa-miR-4685-3p, hsa-let-7b-5p, hsa-miR-548c-3p, hsa-miR-6745, hsa-miR-6857-3p, hsa-miR-3074-5p,
hsa-miR-101-3p, hsa-miR-7851-3p, hsa-miR-6887-3p, hsa-miR-4310, hsa-miR-519d-3p, hsa-miR-3529-5p, hsa-miR-1202, hsa-miR-346, hsa-miR-455-3p, hsa-miR-429, hsa-miR-3678-3p, hsa-miR-5006-5p, hsa-miR-6867-5p, hsa-miR-6780a-5p, hsa-miR-4279, hsa-miR-302f, hsa-miR-484, hsa-miR-6805-5p, hsa-miR-6511a-5p, hsa-miR-92b-3p, hsa-miR-212-3p, hsa-miR-100-5p, hsa-miR-571, hsa-miR-6165, hsa-miR-6776-5p,
hsa-miR-4692, hsa-miR-4421, hsa-miR-6784-5p, hsa-miR-6715b-3p, hsa-miR-5194, hsa-miR-2276-5p, hsa-miR-4283, hsa-miR-539-5p, hsa-miR-498-5p, hsa-miR-6852-5p, hsa-miR-182-3p, hsa-miR-1911-3p, hsa-miR-6083, hsa-miR-485-5p, hsa-miR-4728-5p, hsa-miR-1972, hsa-miR-892a, hsa-miR-4292, hsa-miR-10a-5p, hsa-miR-6768-5p, hsa-miR-7151-5p, hsa-miR-6752-5p, hsa-miR-8485, hsa-miR-548aj-3p, hsa-miR-152-5p,
hsa-miR-605-3p, hsa-miR-532-5p, hsa-miR-5582-3p, hsa-miR-4685-5p, hsa-miR-20a-5p, hsa-miR-200b-3p, hsa-miR-6130, hsa-miR-4732-3p, hsa-miR-4524a-5p, hsa-miR-3689a-3p, hsa-miR-557, hsa-miR-377-5p, hsa-miR-99b-3p, hsa-miR-6770-5p, hsa-miR-4735-5p, hsa-miR-125b-5p, hsa-miR-195-5p, hsa-miR-516a-3p, hsa-miR-7109-5p, hsa-miR-127-5p, hsa-miR-6086, hsa-miR-1306-5p, hsa-miR-650, hsa-miR-3689b-3p, hsa-miR-6785-5p,
hsa-miR-1245b-5p, hsa-miR-26b-5p, hsa-miR-4765, hsa-miR-4514, hsa-miR-497-5p, hsa-miR-133a-3p, hsa-miR-363-5p, hsa-let-7f-5p, hsa-miR-6840-3p, hsa-miR-211-5p, hsa-miR-6756-5p, hsa-miR-6847-3p, hsa-miR-4768-5p, hsa-miR-505-5p, hsa-miR-548at-5p, hsa-miR-149-5p, hsa-miR-5690, hsa-miR-503-5p, hsa-miR-1228-3p, hsa-miR-92a-2-5p, hsa-miR-766-5p, hsa-miR-3620-5p, hsa-miR-6880-5p, hsa-miR-6833-3p, hsa-miR-7113-5p,
hsa-miR-8082, hsa-miR-548ae-3p, hsa-miR-30d-5p, hsa-miR-2276-3p, hsa-miR-5572, hsa-miR-4520-5p, hsa-miR-7855-5p, hsa-miR-570-3p, hsa-miR-2467-3p, hsa-miR-20b-5p, hsa-miR-6511a-3p, hsa-miR-6789-3p, hsa-miR-30a-5p, hsa-miR-627-3p, hsa-miR-4700-3p, hsa-miR-491-5p, hsa-miR-374b-3p, hsa-miR-1302, hsa-miR-4524b-3p, hsa-miR-125a-5p, hsa-miR-507, hsa-miR-6873-3p, hsa-miR-4794, hsa-miR-655-5p, hsa-let-7e-5p,
hsa-miR-3192-5p, hsa-miR-149-3p, hsa-miR-6890-3p, hsa-miR-3609, hsa-miR-6790-3p, hsa-miR-214-3p, hsa-miR-144-3p, hsa-miR-6848-5p, hsa-miR-1976, hsa-miR-124-3p, hsa-miR-371b-5p, hsa-miR-6877-3p, hsa-miR-762, hsa-miR-3689c, hsa-miR-1914-3p, hsa-miR-342-3p, hsa-miR-4534, hsa-miR-7157-5p, hsa-miR-548am-3p, hsa-miR-7154-3p, hsa-miR-6809-3p, hsa-miR-765, hsa-miR-5703, hsa-miR-1915-3p, hsa-miR-23a-5p,
hsa-miR-508-3p, hsa-miR-582-5p, hsa-miR-548as-3p, hsa-miR-3147, hsa-miR-4287, hsa-miR-766-3p, hsa-miR-143-5p, hsa-miR-1287-3p, hsa-miR-1226-3p, hsa-miR-3184-5p, hsa-miR-425-5p, hsa-miR-7854-3p, hsa-miR-1273h-5p, hsa-miR-4472, hsa-miR-6791-5p, hsa-miR-676-5p, hsa-miR-632, hsa-miR-548av-3p, hsa-miR-6855-5p, hsa-miR-3714, hsa-miR-6798-5p, hsa-miR-95-5p, hsa-miR-4319, hsa-miR-8069, hsa-miR-2053,
hsa-miR-4500, hsa-miR-15a-5p, hsa-miR-744-5p, hsa-miR-6733-3p, hsa-miR-6829-3p, hsa-let-7d-5p, hsa-miR-1275, hsa-miR-30b-3p, hsa-miR-670-3p, hsa-miR-6727-3p, hsa-miR-6766-5p, hsa-miR-4781-3p, hsa-let-7i-5p, hsa-miR-3662, hsa-miR-3972, hsa-miR-204-3p, hsa-miR-219b-3p, hsa-miR-377-3p, hsa-miR-4712-3p, hsa-miR-7702, hsa-miR-4434, hsa-miR-6863, hsa-miR-8079, hsa-miR-6511b-5p, hsa-miR-202-3p,
hsa-miR-548g-3p, hsa-miR-410-5p, hsa-miR-4316, hsa-miR-99a-3p, hsa-miR-6742-5p, hsa-miR-6740-3p, hsa-miR-1281, hsa-miR-367-5p, hsa-miR-6796-3p, hsa-miR-8068, hsa-miR-433-5p, hsa-miR-940
